Tex9
Mus musculus, miEAA, miRTarBase mature

microRNAs (8):
mmu-miR-10a-5p, mmu-miR-10b-5p, mmu-miR-139-5p, mmu-miR-3082-5p, mmu-miR-339-5p, mmu-miR-5135, mmu-miR-665-3p, mmu-miR-706
